Organism: Schizosaccharomyces pombe
Source: Gene Ontology annotations
Aspect: molecular function
Evidence codes: IBA biological aspect of ancestor

Genes annotated directly (1):
- pth4: enables, IBA

GO term: translation release factor activity, codon nonspecific
A translation release factor that is not specific to particular codons; binds to guanine nucleotides.
Identifier: GO:0016150
Parent terms: is a translation release factor activity
